Disease: Charcot-Marie-Tooth disease
Species: Danio rerio
Database: Alliance of Genome Resources disease annotations
Description: A neuromuscular disease that is characterized by a slowly progressive degeneration of the muscles of the foot, lower leg, hand and forearm.
Identifier: DOID:10595
Synonyms: Charcot Marie disease; Charcot Marie Tooth hereditary neuropathy; Charcot Marie Tooth muscular atrophy; Charcot Marie Tooth syndrome; CMT - Charcot-Marie-Tooth disease; hereditary areflexic dystasia
Parent terms: is a motor peripheral neuropathy; is a neuromuscular disease
Child terms with annotated genes: Charcot-Marie-Tooth disease type 1 (8); Charcot-Marie-Tooth disease type 2 (51); Charcot-Marie-Tooth disease type 3 (6); Charcot-Marie-Tooth disease type 4 (20); Charcot-Marie-Tooth disease type X (9); Charcot-Marie-Tooth disease intermediate type (23); Charcot-Marie-Tooth disease type 6 (4); congenital vertical talus (1)
Evidence codes: IEA electronic annotation

Associated genes (43):
- jag1a (jagged canonical Notch ligand 1a): implicated via orthology, IEA based on JAG1 (Hsa)
- yars1 (tyrosyl-tRNA synthetase 1): implicated via orthology, IEA based on TyrRS (Dme), YARS1 (Hsa)
- mpz (myelin protein zero): implicated via orthology, IEA based on MPZ (Hsa)
- fig4a (FIG4 phosphoinositide 5-phosphatase a): implicated via orthology, IEA based on FIG4 (Dme)
- nefla (neurofilament light chain a): implicated via orthology, IEA based on NEFL (Hsa)
- aars2 (alanyl-tRNA synthetase 2, mitochondrial (putative)): implicated via orthology, IEA based on ALA1 (Sce)
- fgd1 (FYVE, RhoGEF and PH domain containing 1): implicated via orthology, IEA based on exc-5 (Cel)
- mfn1a (mitofusin 1a): implicated via orthology, IEA based on Marf (Dme)
- mtm1 (myotubularin 1): implicated via orthology, IEA based on YMR1 (Sce)
- itpr3 (inositol 1,4,5-trisphosphate receptor, type 3): implicated via orthology, IEA based on ITPR3 (Hsa)
- mtmr7b (myotubularin related protein 7b): implicated via orthology, IEA based on YMR1 (Sce)
- mtmr1a (myotubularin related protein 1a): implicated via orthology, IEA based on YMR1 (Sce)
- nrg1 (neuregulin 1): implicated via orthology, IEA based on NRG1 (Hsa)
- jag1b (jagged canonical Notch ligand 1b): implicated via orthology, IEA based on JAG1 (Hsa)
- fgd4b (FYVE, RhoGEF and PH domain containing 4b): implicated via orthology, IEA based on exc-5 (Cel)
- mtmr2 (myotubularin related protein 2): implicated via orthology, IEA based on YMR1 (Sce)
- gstt1b (glutathione S-transferase theta 1b): marker via orthology, IEA based on GSTT2 (Hsa), Gstt2 (Rno)
- mtmr1b (myotubularin related protein 1b): implicated via orthology, IEA based on YMR1 (Sce)
- mfn1b (mitofusin 1b): implicated via orthology, IEA based on Marf (Dme)
- mtmr4 (myotubularin related protein 4): implicated via orthology, IEA based on YMR1 (Sce)
- fbln5 (fibulin 5): implicated via orthology, IEA based on FBLN5 (Hsa)
- gstt2 (glutathione S-transferase theta 2): marker via orthology, IEA based on GSTT2 (Hsa)
- slc12a6 (solute carrier family 12 member 6): implicated via orthology, IEA based on SLC12A6 (Hsa)
- pmp22a (peripheral myelin protein 22a): implicated via orthology, IEA based on PMP22 (Hsa)
- mtmr7a (myotubularin related protein 7a): implicated via orthology, IEA based on YMR1 (Sce)
- mtmr8 (myotubularin related protein 8): implicated via orthology, IEA based on YMR1 (Sce)
- mtmr6 (myotubularin related protein 6): implicated via orthology, IEA based on YMR1 (Sce)
- pmp22b (peripheral myelin protein 22b): implicated via orthology, IEA based on PMP22 (Hsa)
- nars1 (asparaginyl-tRNA synthetase 1): implicated via orthology, IEA based on DED81 (Sce)
- tnfrsf11b (tumor necrosis factor receptor superfamily, member 11b): marker via orthology, IEA based on TNFRSF11B (Hsa)
- gstt1a (glutathione S-transferase theta 1a): marker via orthology, IEA based on GSTT2 (Hsa), Gstt2 (Rno)
- mt-atp6 (ATP synthase 6, mitochondrial): implicated via orthology, IEA based on ATP6 (Sce)
- mfn2 (mitofusin 2): implicated via orthology, IEA based on MFN2 (Hsa), Marf (Dme)
- gdap1 (ganglioside induced differentiation associated protein 1): implicated via orthology, IEA based on Gdap1 (Dme)
- fgd (faciogenital dysplasia): implicated via orthology, IEA based on exc-5 (Cel)
- zgc:154055 (zgc:154055): implicated via orthology, IEA based on YMR1 (Sce)
- cadm3 (cell adhesion molecule 3): implicated via orthology, IEA based on CADM3 (Hsa)
- mtmr9 (myotubularin related protein 9): implicated via orthology, IEA based on YMR1 (Sce)
- polr3b (polymerase (RNA) III (DNA directed) polypeptide B): implicated via orthology, IEA based on POLR3B (Hsa)
- fgd4a (FYVE, RhoGEF and PH domain containing 4a): implicated via orthology, IEA based on exc-5 (Cel)
- gars1 (glycyl-tRNA synthetase 1): implicated via orthology, IEA based on GARS1 (Hsa), GlyRS (Dme)
- neflb (neurofilament light chain b): implicated via orthology, IEA based on NEFL (Hsa)
- mtmr3 (myotubularin related protein 3): implicated via orthology, IEA based on YMR1 (Sce)

Further genes annotated to more specific terms (85):
- prx (periaxin)
- prpsap2 (phosphoribosyl pyrophosphate synthetase-associated protein 2)
- cryaa (crystallin, alpha A)
- prpsap1 (phosphoribosyl pyrophosphate synthetase-associated protein 1)
- aifm1 (apoptosis inducing factor mitochondria associated 1)
- pdxka (pyridoxal (pyridoxine, vitamin B6) kinase a)
- kars1 (lysyl-tRNA synthetase 1)
- ighmbp2 (immunoglobulin mu DNA binding protein 2)
- dnm3b (dynamin 3b)
- pdk3b (pyruvate dehydrogenase kinase, isozyme 3b)
- gnb4b (G protein subunit beta 4b)
- rab7a (RAB7a, member RAS oncogene family)
- mxc (myxovirus (influenza virus) resistance C)
- prps1a (phosphoribosyl pyrophosphate synthetase 1A)
- gjb1b (gap junction protein beta 1b)
- hars (histidyl-tRNA synthetase)
- cryaba (crystallin, alpha B, a)
- cox6a1 (cytochrome c oxidase subunit 6A1)
- atp1a2a (ATPase Na+/K+ transporting subunit alpha 2a)
- hoxd10a (homeobox D10a)
- sh3tc2 (SH3 domain and tetratricopeptide repeats 2)
- hspb8 (heat shock protein family B (small) member 8)
- mxg (myxovirus (influenza virus) resistance G)
- surf1 (SURF1 cytochrome c oxidase assembly factor)
- atp1a1a.1 (ATPase Na+/K+ transporting subunit alpha 1a, tandem duplicate 1)
- zgc:136908 (zgc:136908)
- mars1 (methionyl-tRNA synthetase 1)
- hspb2 (heat shock protein family B (small) member 2)
- ndrg1a (N-myc downstream regulated 1a)
- pnkp (polynucleotide kinase 3'-phosphatase)
- dync1h1 (dynein, cytoplasmic 1, heavy chain 1)
- dars2 (aspartyl-tRNA synthetase 2, mitochondrial)
- prps1b (phosphoribosyl pyrophosphate synthetase 1B)
- gnb4a (G protein subunit beta 4a)
- spg11 (SPG11 vesicle trafficking associated, spatacsin)
- fhdc1 (FH2 domain containing 1)
- inf2 (inverted formin 2)
- plekhg5a (pleckstrin homology domain containing, family G (with RhoGef domain) member 5a)
- trim2a (tripartite motif containing 2a)
- jph1a (junctophilin 1a)
- atp1a1a.2 (ATPase Na+/K+ transporting subunit alpha 1a, tandem duplicate 2)
- mxa (myxovirus (influenza) resistance A)
- sbf2 (SET binding factor 2)
- cryabb (crystallin, alpha B, b)
- litaf (lipopolysaccharide induced TNF factor)
- ndrg1b (N-myc downstream regulated 1b)
- mpv17 (mitochondrial inner membrane protein MPV17)
- cox18 (cytochrome c oxidase assembly factor COX18)
- cox6a2 (cytochrome c oxidase subunit 6A2)
- slc25a46 (solute carrier family 25 member 46)
- aars1 (alanyl-tRNA synthetase 1)
- dnm2b (dynamin 2b)
- egr2a (early growth response 2a)
- jph1b (junctophilin 1b)
- morc2 (MORC family CW-type zinc finger 2)
- atp1a1a.3 (ATPase Na+/K+ transporting subunit alpha 1a, tandem duplicate 3)
- fhdc3 (FH2 domain containing 3)
- arhgap19 (Rho GTPase activating protein 19)
- sbf1 (SET binding factor 1)
- gbf1 (golgi brefeldin A resistant guanine nucleotide exchange factor 1)
- cfap276 (cilia and flagella associated protein 276)
- atp1a3a (ATPase Na+/K+ transporting subunit alpha 3a)
- kif1b (kinesin family member 1B)
- atp1a3b (ATPase Na+/K+ transporting subunit alpha 3b)
- lmna (lamin A)
- atp1a1a.4 (ATPase Na+/K+ transporting subunit alpha 1a, tandem duplicate 4)
- atp1a1b (ATPase Na+/K+ transporting subunit alpha 1b)
- hk1 (hexokinase 1)
- atp1a1a.5 (ATPase Na+/K+ transporting subunit alpha 1a, tandem duplicate 5)
- rab7b (RAB7b, member RAS oncogene family)
- dhtkd1 (dehydrogenase E1 and transketolase domain containing 1)
- egr2b (early growth response 2b)
- gjb1a (gap junction protein beta 1a)
- pdxkb (pyridoxal (pyridoxine, vitamin B6) kinase b)
- lrsam1 (leucine rich repeat and sterile alpha motif containing 1)
- hspb1 (heat shock protein family B (small) member 1)
- pdk3a (pyruvate dehydrogenase kinase, isozyme 3a)
- dnm2a (dynamin 2a)
- bag3 (BAG cochaperone 3)
- plekhg5b (pleckstrin homology domain containing, family G (with RhoGef domain) member 5b)
- trpv4 (transient receptor potential cation channel, subfamily V, member 4)
- zgc:100918 (zgc:100918)
- trim2b (tripartite motif containing 2b)
- naglu (N-acetylglucosaminidase, alpha)
- vcp (valosin containing protein)
